prosaposin receptor activity
Danio rerio, Gene Ontology annotations

Combining with prosaposin to initiate a change in cell activity. Prosaposin is the glycoprotein precursor of four cleavage products (saposins A, B, C and D).

Identifier: GO:0036505
Synonyms: prosaposin-activated receptor activity
Parent terms: is a G protein-coupled receptor activity
Aspect: molecular function
Evidence codes: IBA biological aspect of ancestor

Genes annotated directly (2):
- gpr37a (G protein-coupled receptor 37a): enables, IBA
- gpr37b (G protein-coupled receptor 37b): enables, IBA
